PMC6990892 F13
Homo sapiens, Enrichr library PFOCR Pathways 2023

Study: PMC6990892
Set type: genes read from a pathway figure of a published paper
Resource: https://pfocr.wikipathways.org/

Genes (21):
MAK, RPS6KA1, PRKACA, MAPK3, AKT1, CHUK, APPL1, AURKB, MAPK1, H3-3B, FXYD1, LTC4S, CHEK1, H3-3A, MAPK14, FYN, EP300, NCOA4, AK1, RPS6KA3, KLK2
